Organism: Drosophila melanogaster
Source: Gene Ontology annotations
Aspect: biological process
Evidence codes: IBA biological aspect of ancestor; IEA electronic annotation

Genes annotated directly (3):
- key (kenny): involved in, IBA
- Traf4 (TNF-receptor-associated factor 4): involved in, IBA
- Traf6 (TNF-receptor-associated factor 6): involved in, IEA; IBA

Further genes annotated to more specific terms (8):
cact IKKbeta kappaB-Ras LRR Myd88 NSD Tak1 Takl1

GO term: regulation of canonical NF-kappaB signal transduction
Any process that modulates the canonical NF-kappaB signaling cascade.
Identifier: GO:0043122
Synonyms: regulation of I-kappaB kinase/NF-kappaB cascade; regulation of I-kappaB kinase/NF-kappaB signaling
Parent terms: is a regulation of intracellular signal transduction
Regulates: regulates canonical NF-kappaB signal transduction
Child terms with annotated genes: positive regulation of canonical NF-kappaB signal transduction (6); negative regulation of canonical NF-kappaB signal transduction (3)
